microRNA set: NONHSAG030982
Species: Homo sapiens
Database: miEAA, NPInter precursor

microRNAs (2):
hsa-mir-137, hsa-mir-32
